# chemokine (C-C motif) ligand 7 binding

Organism: Homo sapiens
Source: Gene Ontology annotations
Aspect: molecular function
Evidence codes: IBA biological aspect of ancestor; IEA electronic annotation; IPI physical interaction

Binding to chemokine (C-C motif) ligand 7.

Genes annotated directly (2):
- CCR1 (C-C motif chemokine receptor 1): enables, IPI with CCL7 PMID:10660125; IPI with CCL7 PMID:7545673; IBA
- CCR2 (C-C motif chemokine receptor 2): enables, IEA

Identifier: GO:0035717
Synonyms: CCL7 binding
Parent terms: is a C-C chemokine binding
